Organism: Homo sapiens
Source: DISEASES (Jensen lab), knowledge channel; confidence from 1 to 5

Genes annotated directly (1):
- FGFR3 (fibroblast growth factor receptor 3): confidence 5, MedlinePlus

Term: SADDAN
A syndrome characterized by severe achondroplasia, developmental delay and acanthosis nigricans that has material basis in heterozygous mutation in the FGFR3 gene on chromosome 4p16.
Identifier: DOID:0111158
Synonyms: SADDAN dysplasia; SADDAN dysplasias; severe achondroplasia with developmental delay and acanthosis nigricans
Parent terms: is a autosomal dominant disease; is a syndrome; is a achondroplasia
